mitochondrial complex V (ATP synthase) deficiency nuclear type 5
Rattus norvegicus, Alliance of Genome Resources disease annotations

A mitochondrial complex V (ATP synthase) deficiency that has material basis in homozygous mutation in the ATP5F1D gene on chromosome 19p13.3.

Identifier: DOID:0070463
Synonyms: ATP5F1D-RELATED CONDITION; MC5DN5; MITOCHONDRIAL COMPLEX V (ATP SYNTHASE) DEFICIENCY, ATP5F1D TYPE
Parent terms: is a autosomal recessive disease; is a mitochondrial complex V (ATP synthase) deficiency
Evidence codes: IEA electronic annotation

Associated genes (1):
- Atp5f1d (ATP synthase F1 subunit delta): implicated via orthology, IEA based on ATP5F1D (Hsa), ATPsynδ (Dme)
